Organism: Homo sapiens
Source: miEAA, GO Annotations indirect mature

microRNAs (1):
hsa-miR-10a-5p

microRNA set: outer dynein arm docking complex (GO:0120228)
